Organism: Homo sapiens
Source: miEAA, miRWalk Organs mature

microRNAs (2):
hsa-miR-146a-5p, hsa-miR-18a-5p

microRNA set: Connective Tissue
